# neuromast hair cell development

Organism: Mus musculus
Source: Gene Ontology annotations
Aspect: biological process
Evidence codes: ISS sequence or structural similarity

The process whose specific outcome is the progression of a neuromast hair cell over time, from its formation to the mature structure. A neuromast hair cell is a hair cell that acts as a sensory receptor of the neuromast; it is morphologically polarized as a result of the relative position of the single kinocilium and the clusters of stereocilia on its apical surface. Cell development does not include the steps involved in committing a cell to a specific fate.

Genes annotated directly (1):
- Slc44a4 (solute carrier family 44, member 4): involved in, ISS

Further genes annotated to more specific terms (1):
- Tmem132e (transmembrane protein 132E)

Identifier: GO:0035675
Parent terms: is a neuron development; part of neuromast hair cell differentiation
Child terms with annotated genes: posterior lateral line neuromast hair cell development (1)
